Monoplex echo: curated Gene Ontology annotations
Source: UniProt-GOA
Evidence codes: ISS sequence or structural similarity

extracellular region (cellular component, GO:0005576)
- Q76CA2 (Echotoxin-2): located in, ISS

nematocyst (cellular component, GO:0042151)
- Q76CA2: located in, ISS
